GO term: cellular detoxification of aldehyde
Species: Mus musculus
Database: Gene Ontology annotations
Description: Any process carried out at the cellular level that reduces or removes the toxicity of an aldehyde. These may include transport of aldehydes away from sensitive areas and to compartments or complexes whose purpose is sequestration of the toxic substance.
Identifier: GO:0110095
Parent terms: is a cellular detoxification; part of cellular response to aldehyde
Child terms with annotated genes: formaldehyde catabolic process (3); cellular detoxification of methylglyoxal (6)
Aspect: biological process
Evidence codes: IBA biological aspect of ancestor; IDA direct assay; IEA electronic annotation; IMP mutant phenotype; ISO sequence orthology; ISS sequence or structural similarity

Genes annotated directly (8):
- Aldh2 (aldehyde dehydrogenase 2, mitochondrial): involved in, IBA; ISO; IEA
- Park7 (Parkinson disease (autosomal recessive, early onset) 7): involved in, ISS; IEA; ISO
- Rdh11 (retinol dehydrogenase 11): involved in, IDA PMID:12807874; IEA; ISO
- Aldh1a1 (aldehyde dehydrogenase family 1, subfamily A1): involved in, ISS; ISO
- Aldh1a7 (aldehyde dehydrogenase family 1, subfamily A7): involved in, ISO
- Akr1a1 (aldo-keto reductase family 1, member A1): involved in, IMP PMID:22820017; ISO; IEA
- Aldh3a1 (aldehyde dehydrogenase family 3, subfamily A1): involved in, ISS; IEA; ISO
- Rdh12 (retinol dehydrogenase 12): involved in, IDA PMID:22621924; IEA; ISO

Further genes annotated to more specific terms (8):
Adh4 Hagh Pnkd Gatd1 Esd Adh5 Glo1 Haghl
